# SW948

Organism: Homo sapiens
Source: Harmonizome dataset CCLE Cell Line Gene CNV Profiles
Set type: cell line
Association: gene-cell line associations by copy number variation of gene across cell lines
Measurement: copy number variation by microarray

High copy number (792):
USP12, RBL1, LRCH1, TAS2R39, KCTD4, LINC00330, SIAH3, CBY2, ERICH6B, TPT1, SNORA31, LINC00563, SLC25A30, COG3, LCP1, RUBCNL, TPT1-AS1, RNU6-66P, ZC3H13, CPB2, CPB2-AS1, HTR2A, ESD, NUDT15, SUCLA2,
ARL11, EBPL, RB1-DT, ITM2B, KPNA3, RCBTB1, MED4, MED4-AS1, GTF2F2, BRAF, N4BP2L1, ZAR1L, N4BP2L2-IT2, MICOS10P1, N4BP2L2, TPTE2P1, BRCA2, FAM216B, GPALPP1, NUFIP1, LACC1, CCDC122, TSC22D1-AS1, NRAD1, SMIM2-IT1,
LINC00366, SERP2, TSC22D1, MTRF1, MIR5006, OR7E37P, SUGT1P3, NAA16, RGCC, PABPC3, AMER2, VWA8-AS1, WBP4, KBTBD7, VWA8, KBTBD6, NHLRC3, AKAP11, LINC00558, TNFSF11, MIR4305, MIR5007, COG6, RNU6-64P, LHFPL6,
MIR1297, PROSER1, STOML3, FREM2, ENOX1, LINC00332, LINC00548, CPAP, SETDB2, PHF11, CAB39L, LINC00462, MLNR, CTAGE10P, CYSLTR2, RCBTB2, CDADC1, FNDC3A, CSNK1A1L, EXOSC8, ALG5, SUPT20H, C1QTNF9, CCNA1, SERTM1,
RFXAP, ATP12A, MAB21L1, RNF17, SMAD9, LINC00457, SOHLH2, SPART-AS1, MIR4499, SPART, DCLK1, MIR320D1, MIR621, SLC25A15, MRPS31, TPTE2P5, SI, LINC00348, TRPC4, POSTN, LINC00571, LINC00547, UFM1, PCDH17, SUGT1,
CNMD, MIR759, OLFM4, PCDH8, NBEA, RFC3, PDS5B, CDK8, RNF6, WASF3, SHISA2, MIPEPP3, GPR12, FGF9, SKA3, MRPL57, SAP18, ZDHHC20, MICU2, LINC00424, ELF1, DGKH, PCDH9, TPTE2P6, SPRYD7,
EDNRB, ST13P4, TPTE2P3, MIR3613, LPAR6, KCNRG, TRIM13, CCDC70, TMEM272, DHRS12, WDFY2, MIR4703, MIR16-1, MIR15A, DLEU1, LINC01106, MTMR6, NUP58, BASP1P1, RNU6-67P, SACS, SGCG, LINC00327, LATS2, XPO4,
GJB6, EEF1AKMT1, SPATA13-AS1, MIR2276, SPATA13, VPS36, CKAP2, C1QTNF9B, PCOTH, MIPEP, THSD1, GAS6-DT, RNU6-71P, ALG11, UTP14C, GAS6, PRR20B, PRR20E, PRR20D, PRR20A, PRR20C, SLC46A3, MTUS2-AS1, SLC7A1, MRPS31P5,
GJA3, GJB2, ATP7B, LINC00331, TEX26-AS1, MEDAG, LINC00398, LINC00426, MIR3665, SCEL, SLAIN1, LINC00446, HNRNPA1L2, KL, STARD13-AS, LINC00423, RNU6-76P, LINC00550, LINC00442, RNU6-52P, TUBA3C, ATXN8OS, LINC00421, ANKRD26P3, DLEU7,
DLEU7-AS1, RNASEH2B-AS1, FAM124A, CHAMP1, PSPC1, MPHOSPH8, IL17D, IFT88, CRYL1, NEK3, NEK5, SWINGN, RPL21, SNORD102, SNORA27, RASL11A, GTF3A, MTIF3, RB1, ARGLU1-DT, PCDH20, EFNB2, ARGLU1, LINC00552, UBL3,
GRK1, TMEM255B, GAS6-AS1, DIAPH3-AS2, TDRD3, ATP4B, DIAPH3-AS1, MIR3169, POMP, DIAPH3, LNX2, POLR1D, GSX1, TNFRSF19, TPTE2, PCDH9-AS2, FOXO1, LINC00598, ACOD1, BTF3P11, MTUS2, ZMYM2, LINC00443, EPSTI1, MYCBP2-AS1,
NDFIP2-AS1, FBXL3, CLN5, RBM26-AS1, RNASEH2B, LINC00460, SLITRK1, GUCY1B2, PCDH9-AS3, KATNAL1, LINC00297, LINC00544, USPL1, HMGB1, HSPH1, POU4F1, OBI1, CDC16, RNU6-78P, UPF3A, RXFP2, SERPINE3, MIR5693, RNU6-69P, SLITRK6,
INTS6, PARP4, DLEU2, LINC00333, LINC00343, ALOX5AP, GRTP1, DPP10, LAMP1, CUL4A, DCUN1D2, CCDC169-SOHLH2, CCDC169, TFDP1, FLT1, URAD, PAN3, PAN3-AS1, KCTD12, NDFIP2, MYCBP2, SLC9D1, ADPRHL1, RBM26, SPRY2,
ZMYM5, ANKRD20A9P, DACH1, CTAGE11P, RAP2A, KLHL1, PCCA-AS1, TMTC4, SPACA7, SOX1, ATP8A2, LINC00381, MBNL2, FLT3, LINC00351, TUBGCP3, ATP11AUN, PDX1, CDX2, MCF2L-AS1, ATP5F1EP2, PROZ, F10, F7, OR7E156P,
UCHL3, LMO7DN, STARD13, LINC00347, GGACT, LMO7, RNF113B, PCCA, MIR3170, ZIC5, ZIC2, TEX29, RASA3, PCID2, ABHD13, TBC1D4, TEX26, MIR2681, MIR4705, GPR183, GPR18, ITGBL1, LINC00359, OBI1-AS1, LINC00433,
NALCN-AS1, METTL21C, TPP2, ING1, IPO5, ARHGEF7, OXGR1, STK24, SLC15A1, B3GLCT, LIG4, MZT1, BORA, DIS3, DAOA-AS1, DAOA, PRECSIT, ANKRD10, ERCC5, BIVM-ERCC5, METTL21EP, MIR4306, FGF14-IT1, FGF14-AS2, FKSG29,
UBAC2-AS1, MIR623, UBAC2, MCEE, LINC00353, GPR180, BIVM, TEX30, POGLUT2, LRTM3, NRXN1, RNU6-53P, PIBF1, CLDN10-AS1, COMMD6, SLC10A2, VPS53, CLYBL, NAXD, CARS2, FRY, SLITRK5, MIR4500, MIR4500HG, MIR548AS,
RAB20, DOCK9, KLF12, MYO16-AS1, HS6ST3, DCT, TGDS, DZIP1, CLDN10, SOX21, TNFSF13B, GPC6-AS2, UGGT2, IRS2, COL4A2-AS1, COL4A2, PDE4D, ABCC4, MYO16, COL4A1, FARP1, DNAJC3, NALF1, KLF5, LINC00559,
NALCN, GPC5-AS1, TM9SF2, SFMBT1, AGMO, MIR622, RYR2, FGF14, SLC15A5, CHRNA7, BCAS1, LINC00410, MCF2L, APBA1, DNAJC15, PABPC1P2, RAB6D, CFC1, LINC01120, PDCD5, LINC00379, FAM168B, PLEKHB2, ARHGEF4, SCARNA6,
SCARNA5, ATG16L1, LOC400684, GPR148, AMER3, ZNF507, MIR92A1, MIR18A, MIR17HG, MIR20A, MIR17, MIR19B1, MIR19A, ACVR2A, ORC4, USP40, MSL3B, HJURP, MIR5001, SAG, DGKD, LOC440910, GPC5, POTEE, UGT1A1,
LOC100286922, CCDC74A, EIF4E2, NEU2, INPP5D, NGEF, SPP2, ARL4C, SNORC, LINC03124, TIGD1, CDRT15P3, CYP4F30P, MIR4269, DPY19L3, PTH2R, NDUFA10, DNAJB3P, UGT1A3, LOC150935, OR51A4, LOC401010, MIR149, PP14571, CHRND,
CHRNG, ECEL1, ALPI, PRSS56, MIR2467, MGC16025, DYTN, LOC200726, CPO, FASTKD2, MIR3130-1, MIR3130-2, MDH1B, MIR4786, OR6B3, OR6B2, PRR21, MTERF4, OTOS, COPS9, MIR5702, ZEB2-AS1, LYPD6, UGT1A10, UGT1A7,
UGT1A6, UGT1A5, UGT1A4, UGT1A9, DUSP28, EEF1B2, SNORA41, SNORD51, CMKLR2, LOC200772, ZDBF2, CAPN10, RNPEPL1, GPR35, ACKR3, PPP1R7, GPC1, ANKMY1, EFHD1, GBX2, SLC16A14, SP140, CTLA4, CD28, ICOS,
CYP20A1, ARHGAP15, ARL5A, ADAM23, MIR2355, KLF7, SEPTIN2, MIR4441, UGT1A8, TWIST2, FLJ43879, MMADHC, AGXT, MAB21L4, NDUFS1, INO80D, RHBDD1, SNED1, AQP12B, COL4A4, TRPM8, DRC11, ANO7, PASK, LOC646736,
MAP2, HDLBP, ASB18, AGAP1, CARF, KYNU, UNC80, MIR4439, RAPH1, ABI2, MIR4776-1, MIR4776-2, SP110, PIKFYVE, STK25, H3P6, ASB1, DNER, NYAP2, IRS1, CACNB4, CDK5R2, CPS1-IT1, GCSHP3, TEX41,
MIR5703, IWS1, AQP12A, FAR2P2, ERCC3, CYP27C1, BARD1, MIR4783, MAP3K2, PROC, MYL1, RPE, ACADL, KANSL1L, SLC19A4P, LANCL1, COPS7B, NPPC, MIR1471, PDE6D, PTMA, PDCD1, RTP5, SH3BP4, SP100,
IDH1, IDH1-AS1, MIR3132, CHPF, RAB6C, LINC01963, RAB6C-AS1, LOC389033, PID1, GYPC, EEF1DP3, ASIC4, HS6ST1, RND3, LOC100130451, CCL20, FBXO36, IKZF2, IFT54, RBM44, STAM2, LRRFIP1, LINC01107, FARP2, MIR4784,
WNT10A, WNT6, MIR4440, ATF6B, LOC150776, VMA22, IMP4, MIR4268, MIR3131, ABCB6, MIR375, IHH, CRYBA2, LINC00608, CFAP65, LOC100129175, FEV, ATG9A, CPS1, SPHKAP, PTPN18, AGFG1, UGGT1, ECRG4, UXS1,
ARMC9, HTR2B, PSMD1, KCNE4, C2orf72, KIF5C, LOC151475, SPATA3, SPATA3-AS1, CAB39, EPC2, MARCHF4, LOC151484, GPR55, B3GNT7, PTK2, MIR4777, TMEM198, WDR12, LYPD6B, CCNYL1, FZD5, MIR4775, PLEKHM3, CRYGB,
CRYGC, CRYGD, CRYGA, LOC100507443, TMEM169, XRCC5, COL6A3, SCG2, KCNJ13, WDFY1, SERPINE2, AP1S3, MRPL44, FAM124B, NBEAL1, DES, SPEG, GMPPA, MFF, SLC19A3, TRIP12, PRPF40A, SLC4A3, RIF1, TNFAIP6,
MIR4773-1, MIR4773-2, RAMP1, LIMS2, MYO7B, GPR17, SFT2D3, HES6, LOC643387, NEB, ZEB2, MLPH, RAB17, PRLH, LINC00471, NUCLEOLIN, NMUR1, SNORD82, SNORD20, SNORA75, BOK, CXCR1, PRKAG3, CYP27A1, NHEJ1,
THAP4, SLC23A3, HDAC4, RETREG2, ZFAND2B, CNPPD1, RESP18, MIR153-1, GLB1L, DNAJB2, STK16, TUBA4A, TUBA4B, PTPRN, ANKZF1, PER2, NRP2

Low copy number (171):
LILRB3, PADI3, ANGPTL6, INTS14, RDH13, HACD3, LILRA6, ASAH2, KIF11, MGLL, DRP2, CHEK2P2, GSTM2, DNAH7, RELCH, SCD5, ECE1, HTRA1, ADAMTS14, TMEM117, GOLGA6L6, GOLGA8CP, NIPSNAP2, MIR922, LOC220729,
NBEAP1, RUBCN, LOC390705, LINC01193, LOC646214, RORA, HERC2P3, BOK-AS1, CXADRP2, ESPNP, IKZF5, PSTK, HMX2, BUB3, CROCCP2, FGF12, TEX36-AS1, MMP21, FLJ37035, LOC283038, TEX36, EDRF1, OAT, ABRAXAS2, GPR26,
UROS, BCCIP, MIR4484, LCE2C, ACADSB, NBPF1, NKX1-2, EEF1AKMT2, FAM53B, ZRANB1, CHST15, DHX32, MIR4296, HMX3, CH25H, CPXM2, NF1P2, CLRN3, NPS, INSYN2A, ADAM22, FOXI2, PDE4DIP, MKI67, RNF213,
FANK1, LHPP, CROCC, PTPRE, CTAGE7P, MIR4297, GLRX3, LOC285768, EBF3, C10orf143, C10orf90, MECP2, LINC00221, MIR378C, ALG1L2, L1CAM, MIR718, IRAK1, MIR3202-1, MIR3202-2, LOC653513, PFN1P2, NBPF9, CLIC2, RAB39B,
CMC4, MTCP1, BRCC3, FUNDC2, LAGE3, SLC10A3, FAM50A, GDI1, ATP6AP1, PLXNA3, TAFAZZIN, DNASE1L1, RPL10, SNORA70, TMEM187, LOC642846, BGN, ZNF275, MAGEA1, CTAG2, PDZD4, RENBP, ARHGAP4, HCFC1, AVPR2,
NAA10, SSR4, MIR105-1, MIR105-2, MIR767, MGMT, SMIM9, IKBKG, FAM3A, G6PD, BCAP31, ABCD1, OPN1LW, PLXNB3, PNCK, IDH3G, SRPK3, DUSP9, OR4N3P, GPD2, GABRQ, ZFP92, SNORA56, SNORA36A, MIR664B,
SLC6A8, CCNQ, REREP3, LOC284294, HLA-H, TREX2, DKC1, F8, TKTL1, TEX28, FATE1, MAGEA3, CETN2, GAB3, EMD, OPN1MW2, OPN1MW, PTPRT, CNGA2, MAGEA4, MIR452
